Set: ACP1
Organism: Homo sapiens
Source: Enrichr library Phosphatase Substrates from DEPOD
Set type: substrates of a phosphatase
Resource: http://www.koehn.embl.de/depod/

Genes (15):
ACP1, AKT1, CTNNB1, EGFR, FABP4, FCGR2B, INSR, KDR, LAT, PDGFRB, PTK2, SLC4A1, SRC, STAT5A, ZAP70
